Organism: Homo sapiens
Source: TISSUES (Jensen lab), knowledge channel; confidence from 1 to 5
Aspect: BrendaTissueOBO

Genes annotated directly: confidence 4, UniProtKB-RC (8):
ID4 LGALS3BP XPO5 KNG1 SERPINA1 GZMK S100A8 SRI

Term: abdomen
1: The part of the body between the thorax and the pelvis; also: the cavity of this part of the trunk containing the chief viscera. 2: The posterior section of the body behind the thorax in an arthropod.
Identifier: BTO:0000020
Parent terms: part of trunk
Child terms with annotated genes: ascites (7); peritoneal cavity (1)
